# solute:proton symporter activity (GO:0015295)

Organism: Caenorhabditis elegans
Source: WormEnrichr library Coexpression Predicted GO Molecular Function 2018
Set type: genes predicted for the term from their co-expression with genes already linked to it

Genes (156):
aat-6 abt-4 AC3.5 ace-2 acl-7 acox-1.4 ads-1 alh-12 alh-6 alh-8 apy-1 aqp-7 aqp-8 asb-2 asm-2 asp-2 asp-3 asp-5 azin-1 B0303.11 bar-1 bcat-1 best-14 bli-3 C14H10.3
C18B2.5 C26B9.5 C31H5.6 C38H2.2 cah-4 ccch-1 cept-1 cest-26 cpna-1 cpz-2 csq-1 ctsa-1.1 ctsa-2 ctsa-3.1 dhcr-24 dhs-3 dlk-1 eat-6 elo-2 elo-3 eppl-1 exc-15 F02D8.4 F22E12.1 F35C8.5
F56F10.1 famk-1 fard-1 fshr-1 fut-1 fut-8 gba-1 gcp-2.1 gcst-1 ges-1 gldc-1 glt-1 gly-5 got-1.2 gpa-12 gst-36 gta-1 haao-1 haf-4 haf-9 hex-2 hmit-1.3 hyl-2 inx-16 ipgm-1
itr-1 K02F3.2 K07E3.4 K12H4.7 kcc-1 kcc-2 kin-2 klp-4 lev-11 ltah-1.2 mbl-1 mca-2 mct-3 mct-4 mop-25.1 mrp-1 mrp-3 mxl-3 nep-2 nhl-1 nhx-2 nhx-8 nkb-3 oatr-1 osm-11
osm-7 pbo-4 pcp-1 pcp-2 pcp-3 pcp-4 pept-1 pept-2 pept-3 pgp-11 pgp-3 pmt-1 pmt-2 prdh-1 R07E3.1 R09F10.1 rhr-1 saeg-1 slc-36.2 slcf-1 sma-10 sma-5 spl-1 srp-6 sulp-7
T16G12.1 tat-2 tax-6 tba-4 tdo-2 tnt-2 tpi-1 trak-1 twk-34 ugt-17 ugt-58 ugt-6 unc-15 vha-11 vha-12 vha-16 vha-4 vha-5 vha-6 Y16B4A.2 Y32F6A.4 Y32F6B.1 Y47G6A.19 Y47G6A.5 Y70G10A.3
Y7A5A.1 ZC434.9 zipt-13 zipt-2.1 zmp-3 zyx-1
